GO term: RNA topoisomerase activity
Species: Macaca mulatta
Database: Gene Ontology annotations
Description: Catalysis of the transient cleavage and passage of individual RNA strands or double helices through one another, resulting a topological transformation in RNA.
Identifier: GO:0140226
Parent terms: is a nucleic acid conformation isomerase activity; is a catalytic activity, acting on RNA
Aspect: molecular function
Evidence codes: IEA electronic annotation

Genes annotated directly (1):
- TOP3B (DNA topoisomerase III beta): enables, IEA
